negative regulation of neuromuscular synaptic transmission
Drosophila melanogaster, Gene Ontology annotations

Any process that stops, prevents or reduces the frequency, rate or extent of neuromuscular synaptic transmission.

Identifier: GO:1900074
Parent terms: is a negative regulation of synaptic transmission; is a regulation of neuromuscular synaptic transmission
Regulates: negatively regulates neuromuscular synaptic transmission
Aspect: biological process
Evidence codes: IDA direct assay; IGI genetic interaction; IMP mutant phenotype

Genes annotated directly (11):
- Alk (Anaplastic lymphoma kinase): involved in, IMP PMID:22949158
- Ank2 (Ankyrin 2): involved in, IMP PMID:22153373
- Dcp-1 (Death caspase-1): involved in, IMP PMID:22153373
- dysc (dyschronic): involved in, IMP PMID:25359729
- egr (eiger): involved in, IGI with Ank2 PMID:22153373
- jeb (jelly belly): involved in, IMP PMID:22949158
- Nadsyn (NAD synthetase): involved in, IMP PMID:30692130
- Nmnat (Nicotinamide mononucleotide adenylyltransferase): involved in, IDA PMID:30692130
- slo (slowpoke): involved in, IMP PMID:25359729
- spas (spastin): involved in, IMP PMID:15242610
- wgn (wengen): involved in, IGI with Ank2 PMID:22153373
